Organism: Caenorhabditis elegans
Source: Gene Ontology annotations
Aspect: molecular function
Evidence codes: IBA biological aspect of ancestor

Genes annotated directly: enables, IBA (15):
- C16C8.14 (Ubiquitin-like domain-containing protein)
- C16C8.16 (Ubiquitin-like domain-containing protein)
- C16C8.20 (Ubiquitin-like domain-containing protein)
- C16C8.4 (Ubiquitin-like domain-containing protein)
- F14D2.11 (Ubiquitin-like domain-containing protein)
- F52C6.2 (Ubiquitin-like domain-containing protein)
- F52C6.3 (Ubiquitin-like domain-containing protein)
- lgg-3 (Ubiquitin-like protein atg-12)
- ned-8 (Ubiquitin-like protein NEDD8)
- rps-27A (Ubiquitin-like protein 1)
- smo-1 (Small ubiquitin-related modifier)
- ubl-5 (Ubiquitin-like protein 5)
- ubq-1 (Ubiquitin-related)
- ubq-2 (Ubiquitin)
- urm-1 (Ubiquitin-related modifier 1 homolog)

GO term: protein tag activity
A molecular function exhibited by a protein that is covalently attached (AKA tagged or conjugated) to another protein where it acts as a marker, recognized by the cellular apparatus to target the tagged protein for some cellular process such as modification, sequestration, transport or degradation.
Identifier: GO:0031386
Synonyms: protein tag; ubiquitin-like protein modifier
Parent terms: is a molecular tag activity
